Transcription factor: KDM5B (lysine demethylase 5B)
Species: Homo sapiens
Database: ChEA3, ARCHS4 co-expression library
Content: the 300 genes whose expression follows the factor's most closely across public RNA-seq samples

Co-expressed genes (300):
FNBP1L, NREP, TUBB3, RBFOX2, CD24, TUBB2B, CRMP1, IGF2BP1, TUBA1A, HDAC2, CDH2, MYH10, GTF2I, TRIM71, TUBB, KDM1A, SALL2, ZNF532, ACVR2B, RCOR2, CEP170, HNRNPA1, DPYSL5, SMARCC1, IGSF3,
SOX11, ROBO1, ZC4H2, CKAP5, ZNF608, CAPRIN1, ADGRL2, LIN28A, MLLT11, CECR2, NIPSNAP1, MAGED4B, TMEFF1, PIK3R3, ENAH, CBX5, LRRN1, PCDHB2, ANKRD50, TEAD2, IGF2BP3, IL17RD, HMGCR, DBN1, WSB1,
SEMA6A, GPC4, QSER1, ZIC3, FBN3, CXADR, ATAT1, MACROH2A2, DPYSL3, PTPRS, TET1, VANGL2, MAPK6, ST8SIA2, JPT1, AFDN, FZD3, PTPRG, TTC3, NONO, CBX2, NINL, PHC1, IGF2BP2, USP9X,
MAGED1, DCC, MAGED4, DNMT3B, PHF6, RCN2, SQLE, CBX1, B2M, CCNJ, PTPN13, SINHCAF, HMGB3, GSTA4, JARID2, ARPC1B, MARCKSL1, GREB1L, MYEF2, USP22, AUTS2, SOX4, PODXL, SEPHS1, MAP2,
HSDL1, VRTN, EIF4G2, TRIM36, CHD7, TP53BP1, BCL9, ADD2, CACHD1, CSDE1, TAGLN3, HCLS1, FZD7, COL4A5, G3BP2, CLDN6, LIN28B, CAND1, HLA-E, TIA1, OAZ1, SMARCA4, KIDINS220, PHF21B, ANXA11,
FUBP1, HLA-A, LAPTM5, PLEKHA8, NLGN4X, CNTNAP2, PGAP1, CHD4, MSH6, SLC16A1, CRACD, TENM3, DLG5, TCAF1, TNKS, ABI2, CD53, ACTG1, FRAS1, WNK3, PFN2, DCAF7, DHX40, EMP3, ARL5B,
PANK3, PUM1, IGFBPL1, NYNRIN, CYBA, YWHAE, PRKCI, INA, DPYSL4, MSANTD3-TMEFF1, ATXN7L3B, SALL4, CASK, TCF12, MIB1, EFHD2, IPO5, MAPK8, KLHL23, SETD5, EXOC5, KLHL7, NLN, SPIN1, RBM12B,
CTNND1, ZFHX4, NKAIN1, NSD1, BPTF, RCC2, CTNNB1, TMEM35A, CLASP1, OSTF1, ZNF618, PBX1, UBR5, ADAMTS7, NEO1, ALMS1, HACD3, XPO1, NASP, MAGI1, STMN1, AFF4, PSMB10, CAMSAP1, ITM2B,
TNPO1, CELF1, FDFT1, EPHA4, TAP1, DCX, ZNF217, WIPF1, MPDZ, HMGN1, ZNF254, MARCHF6, MVP, GSE1, ADAMTS19, HNRNPK, DYNC1I2, TUBB2A, PCBP4, XPR1, NUCKS1, PTK2, MAP1B, AASS, GPSM3,
POU2F1, TRIM24, HNRNPC, PSMB8, LSP1, YWHAQ, DCHS1, ACACA, PSMB9, SMARCAD1, GPC2, RAC2, ZMYND8, EPB41L5, ADNP, BRD3, GSTK1, MSH2, BTF3L4, ZMYM3, YES1, ZNF300, MEX3C, GOLGA2P7, TNFRSF14,
MYL12A, ARHGDIB, PSME2, CCND3, IGLON5, RHOG, ZMYM4, PHC1P1, LCP1, GTF3C1, KDM4A, CIB1, SDK2, CACNA1H, ESRP1, ZNF738, ZSCAN10, LRP6, SFPQ, UBXN7, TRO, FAM219B, GSK3B, SLC7A3, TLE1,
PRRC2B, COL26A1, PAWR, PJA1, EIF4B, CCDC69, ARHGAP30, CTPS2, TAGLN2, STAT6, BEND3, PTK7, C13orf42, XRCC5, DHX9, ISYNA1, KIAA1549, NUDT11, HMGCS1, ZNF423, PLPPR3, SNAPC3, GULP1, CCNG1, BMPR1A
